ZNF415
Homo sapiens, miEAA, miRTarBase mature

microRNAs (40):
- hsa-miR-181a-5p
- hsa-miR-3191-5p
- hsa-miR-33b-5p
- hsa-miR-301a-5p
- hsa-miR-2355-5p
- hsa-miR-3921
- hsa-miR-6809-3p
- hsa-miR-6845-3p
- hsa-miR-199a-5p
- hsa-miR-524-5p
- hsa-miR-4262
- hsa-miR-6867-3p
- hsa-miR-4713-5p
- hsa-miR-146a-3p
- hsa-miR-29b-2-5p
- hsa-miR-33a-5p
- hsa-miR-758-5p
- hsa-miR-4643
- hsa-miR-5571-5p
- hsa-miR-4653-5p
- hsa-miR-4789-3p
- hsa-miR-520d-5p
- hsa-miR-584-5p
- hsa-miR-4672
- hsa-miR-181d-5p
- hsa-miR-4302
- hsa-miR-664a-3p
- hsa-miR-6873-3p
- hsa-miR-4768-5p
- hsa-miR-6833-3p
- hsa-miR-3941
- hsa-miR-181b-5p
- hsa-miR-181c-5p
- hsa-miR-199b-5p
- hsa-miR-4452
- hsa-miR-301b-5p
- hsa-miR-1257
- hsa-miR-466
- hsa-miR-218-2-3p
- hsa-miR-4317
